Relations of Homo sapiens ST7-OT3 in curated interaction databases, through Pathway Commons

ST7-OT3 interacts with HNRNPL (BioGRID) [PMID 28611215].